Metastatic insulinoma
Homo sapiens, Enrichr library Rare Diseases AutoRIF Gene Lists

Set type: genes associated with a disease
Resource: https://amp.pharm.mssm.edu/geneshot/

Genes (132):
- KCNJ11 (potassium inwardly rectifying channel subfamily J member 11)
- NOTO (notochord homeobox)
- CHGB (chromogranin B)
- KRT20 (keratin 20)
- SST (somatostatin)
- CASP1 (caspase 1)
- GAN (gigaxonin)
- UCP2 (uncoupling protein 2)
- CXCL1 (C-X-C motif chemokine ligand 1)
- CHGA (chromogranin A)
- CD4 (CD4 molecule)
- TP53 (tumor protein p53)
- SSTR3 (somatostatin receptor 3)
- COIL (coilin)
- LHX2 (LIM homeobox 2)
- PALM (paralemmin)
- EPCAM (epithelial cell adhesion molecule)
- HBA1 (hemoglobin subunit alpha 1)
- IGFBP6 (insulin like growth factor binding protein 6)
- SSTR2 (somatostatin receptor 2)
- BMAL1 (basic helix-loop-helix ARNT like 1)
- GLP1R (glucagon like peptide 1 receptor)
- YY1 (YY1 transcription factor)
- PDGFRB (platelet derived growth factor receptor beta)
- INS (insulin)
- IGFBP3 (insulin like growth factor binding protein 3)
- AFM (afamin)
- MEN1 (menin 1)
- LYVE1 (lymphatic vessel endothelial hyaluronan receptor 1)
- VIP (vasoactive intestinal peptide)
- PAM (peptidylglycine alpha-amidating monooxygenase)
- GLUD1 (glutamate dehydrogenase 1)
- TRH (thyrotropin releasing hormone)
- BAD (BCL2 associated agonist of cell death)
- CGA (glycoprotein hormones, alpha polypeptide)
- CASR (calcium sensing receptor)
- CA2 (carbonic anhydrase 2)
- TLE5 (TLE family member 5, transcriptional modulator)
- PAPPA (pappalysin 1)
- IL6 (interleukin 6)
- TTPA (alpha tocopherol transfer protein)
- APCS (amyloid P component, serum)
- EBP (EBP cholestenol delta-isomerase)
- TBK1 (TANK binding kinase 1)
- CASP3 (caspase 3)
- AFP (alpha fetoprotein)
- POMP (proteasome maturation protein)
- SSTR4 (somatostatin receptor 4)
- TLR2 (toll like receptor 2)
- LHX1 (LIM homeobox 1)
- C3 (complement C3)
- TYR (tyrosinase)
- ELL (elongation factor for RNA polymerase II)
- CD44 (CD44 molecule (IN blood group))
- CD34 (CD34 molecule)
- GHRH (growth hormone releasing hormone)
- HNF4A (hepatocyte nuclear factor 4 alpha)
- RTL1 (retrotransposon Gag like 1)
- PRKN (parkin RBR E3 ubiquitin protein ligase)
- HNF1A (HNF1 homeobox A)
- REN (renin)
- IGFBP2 (insulin like growth factor binding protein 2)
- MOK (MOK protein kinase)
- SHBG (sex hormone binding globulin)
- PDGFB (platelet derived growth factor subunit B)
- HRG (histidine rich glycoprotein)
- INHA (inhibin subunit alpha)
- SERPINA1 (serpin family A member 1)
- CUX1 (cut like homeobox 1)
- ARC (activity regulated cytoskeleton associated protein)
- SLIT2 (slit guidance ligand 2)
- NODAL (nodal growth differentiation factor)
- MAGEA1 (MAGE family member A1)
- SSTR1 (somatostatin receptor 1)
- CEACAM5 (CEA cell adhesion molecule 5)
- SMS (spermine synthase)
- PTPRN (protein tyrosine phosphatase receptor type N)
- FAP (fibroblast activation protein alpha)
- CTRB1 (chymotrypsinogen B1)
- VEGFC (vascular endothelial growth factor C)
- POMC (proopiomelanocortin)
- IGF1 (insulin like growth factor 1)
- SPN (sialophorin)
- INSM1 (INSM transcriptional repressor 1)
- ABCC8 (ATP binding cassette subfamily C member 8)
- MCC (MCC regulator of Wnt signaling pathway)
- SSTR5 (somatostatin receptor 5)
- ATP13A2 (ATPase cation transporting 13A2)
- NKX2-1 (NK2 homeobox 1)
- PKD2 (polycystin 2, transient receptor potential cation channel)
- MYC (MYC proto-oncogene, bHLH transcription factor)
- VHL (von Hippel-Lindau tumor suppressor)
- INA (internexin neuronal intermediate filament protein alpha)
- G6PC2 (glucose-6-phosphatase catalytic subunit 2)
- MSC (musculin)
- CASP8 (caspase 8)
- OAT (ornithine aminotransferase)
- KY (kyphoscoliosis peptidase)
- MKI67 (marker of proliferation Ki-67)
- BCR (BCR activator of RhoGEF and GTPase)
- EGFR (epidermal growth factor receptor)
- SERPINE1 (serpin family E member 1)
- AKT2 (AKT serine/threonine kinase 2)
- PNLIP (pancreatic lipase)
- TTR (transthyretin)
- CRH (corticotropin releasing hormone)
- CSK (C-terminal Src kinase)
- ATM (ATM serine/threonine kinase)
- VEGFA (vascular endothelial growth factor A)
- C6 (complement C6)
- DDC (dopa decarboxylase)
- EGF (epidermal growth factor)
- MMP9 (matrix metallopeptidase 9)
- ROBO1 (roundabout guidance receptor 1)
- HGS (hepatocyte growth factor-regulated tyrosine kinase substrate)
- SLC30A2 (solute carrier family 30 member 2)
- PTH (parathyroid hormone)
- INSR (insulin receptor)
- GCK (glucokinase)
- SRC (SRC proto-oncogene, non-receptor tyrosine kinase)
- IAPP (islet amyloid polypeptide)
- IGF1R (insulin like growth factor 1 receptor)
- PRL (prolactin)
- MAZ (MYC associated zinc finger protein)
- MTOR (mechanistic target of rapamycin kinase)
- SLC16A1 (solute carrier family 16 member 1)
- GIP (gastric inhibitory polypeptide)
- NOTCH1 (notch receptor 1)
- KRT7 (keratin 7)
- BID (BH3 interacting domain death agonist)
- MAPK8 (mitogen-activated protein kinase 8)
- IGF2 (insulin like growth factor 2)
